Organism: Xenopus tropicalis
Source: Gene Ontology annotations
Aspect: biological process
Evidence codes: IBA biological aspect of ancestor; IEA electronic annotation

Genes annotated directly (4):
- isyna1 (inositol-3-phosphate synthase 1): acts upstream of or within, IEA | involved in, IBA
- impa1: acts upstream of or within, IEA
- impa2: acts upstream of or within, IEA
- bpnt2 (3'(2'), 5'-bisphosphate nucleotidase 2): acts upstream of or within, IEA

GO term: inositol biosynthetic process
The chemical reactions and pathways resulting in the formation of inositol, 1,2,3,4,5,6-cyclohexanehexol, a growth factor for animals and microorganisms.
Identifier: GO:0006021
Synonyms: inositol anabolism; inositol biosynthesis; inositol formation; inositol synthesis; vitamin Bh biosynthesis; vitamin Bh biosynthetic process
Parent terms: is a inositol metabolic process; is a polyol biosynthetic process
